Organism: Homo sapiens
Source: miEAA, miRPathDB GO Biological process mature

microRNAs (3):
hsa-miR-15a-5p, hsa-miR-128-1-5p, hsa-miR-152-3p

microRNA set: positive regulation of cell fate commitment
